Organism: Arabidopsis thaliana
Source: Gene Ontology annotations
Aspect: cellular component
Evidence codes: EXP inferred from experiment; IBA biological aspect of ancestor; IDA direct assay; IEA electronic annotation; ISS sequence or structural similarity

Genes annotated directly (32):
- AT1G10390 (Nucleoporin autopeptidase): located in, IDA PMID:26989173
- AT1G22882 (Galactose-binding protein): located in, EXP PMID:25217773; IEA
- AT1G34350 (Tmem18): is active in, IBA | located in, IEA
- AT1G54385 (ARM repeat superfamily protein): located in, EXP PMID:24891605; IEA
- AT1G71360 (Galactose-binding protein): located in, EXP PMID:25217773; IEA
- AT3G03970 (ARM repeat superfamily protein): located in, EXP PMID:24891605; IEA
- AT3G06600 (uncharacterized protein): located in, EXP PMID:24891605; IEA
- AT3G49840 (transmembrane protein (DUF2215)): is active in, IBA | located in, IDA PMID:34822788
- AT4G24950 (uncharacterized protein): located in, EXP PMID:24891605; IEA
- AT5G44920 (Toll-Interleukin-Resistance (TIR) domain family protein): located in, EXP PMID:25217773; IEA
- AT5G67610 (transmembrane protein (DUF2215)): located in, IDA PMID:34822788
- CPR5 (CPR5 protein): located in, EXP PMID:21875893; EXP PMID:25455564; IEA
- EMB2762 (CCAAT-binding factor): located in, ISS; IEA
- FP6 (farnesylated protein 6): located in, EXP PMID:18974936; IEA
- GORK (gated outwardly-rectifying K+ channel): is active in, IDA PMID:31832048
- IPT3 (isopentenyltransferase 3): located in, EXP PMID:18184738; IEA
- LINC1 (little nuclei1): located in, EXP PMID:17873096; EXP PMID:23396599; EXP PMID:24667841; IEA
- LINC2: located in, EXP PMID:17873096; IEA
- LINC4 (branched-chain amino acid aminotransferase 5 / branched-chain amino acid transaminase 5 (BCAT5);little nuclei4): located in, EXP PMID:23396599; IEA
- NET3A (Kinase interacting (KIP1-like) family protein): located in, IDA PMID:22840520; IEA
- NTM1 (NAC with transmembrane motif1): located in, IDA PMID:17098812
- NTMC2T4 (Calcium-dependent lipid-binding (CaLB domain) family protein): located in, IDA PMID:21252258; IEA
- NUA: located in, EXP PMID:19704557; IEA
- PS1: is active in, IBA
- PSS1 (phosphatidyl serine synthase family protein): located in, IDA PMID:21554450
- SAR1: located in, IDA PMID:16751346; IDA PMID:17030626; EXP PMID:21189294; EXP PMID:22902705; 1 more
- SAR3 (SUPPRESSOR OF AUXIN RESISTANCE 3): located in, IDA PMID:16751346; IEA
- SHW1 (short hypocotyl in white light1): located in, EXP PMID:18375596; EXP PMID:26474641; IEA
- TRP1: located in, IDA PMID:19567478
- XI-I (myosin): located in, IDA PMID:23973298; IEA
- XPO1A (exportin 1A): located in, ISS; IEA
- XPO1B (exportin 1B): located in, ISS; IEA

Genes annotated directly: located in, IEA (16):
AAP3, AT1G73240, AT3G16310, AT5G49960, AUR1, AUR2, EMB3012, ESD4, LINC3, PP5.2, RANGAP1, RANGAP2, WIP1, WIP2, WIP3, WIT1

Further genes annotated to more specific terms (13):
WPP3 AT3G19970 AT1G33230 SUN2 WPP2 AT4G31430 SUN1 GIP1 AT1G09470 AT5G26770 AT3G05830 WPP1 AT5G46560

GO term: nuclear membrane
Either of the lipid bilayers that surround the nucleus and form the nuclear envelope; excludes the intermembrane space.
Identifier: GO:0031965
Parent terms: is a organelle membrane; part of nuclear envelope
Child terms with annotated genes: nuclear inner membrane (10); nuclear outer membrane (6)
